GO term: maleylacetoacetate isomerase activity
Species: Xenopus tropicalis
Database: Gene Ontology annotations
Description: Catalysis of the reaction: 4-maleylacetoacetate = 4-fumarylacetoacetate.
Identifier: GO:0016034
Parent terms: is a cis-trans isomerase activity
Aspect: molecular function
Evidence codes: IBA biological aspect of ancestor; IEA electronic annotation

Genes annotated directly (1):
- gstz1 (glutathione S-transferase zeta 1): enables, IEA; IBA
